DDIT3 (DNA damage inducible transcript 3)
Homo sapiens, ChEA3, Enrichr query co-occurrence library

Content: the 300 genes that most often appear with the factor in gene lists submitted for enrichment analysis

Co-occurring genes (299):
ATF3, EGR1, TRIB3, JUN, PPP1R15A, DDIT4, BHLHE40, CDKN1A, GDF15, GADD45A, FOS, CEBPB, VEGFA, HERPUD1, DUSP12, CHAC1, ASNS, HMOX1, GADD45B, ATF4, TXNIP, MAFF, NUPR1, JUNB, IER3,
SLC3A2, SLC38A1, SQSTM1, IFRD1, SLC7A11, MYC, KLF6, KLF4, HSPA5, ZFP36, NFKBIA, SESN2, NCOA3, HOOK2, MTHFD2, PMAIP1, TNFAIP3, NFIL3, TSC22D3, SGK1, BTG1, DUSP5, RGS2, VSIG2, ADM,
DUSP6, NDRG1, SLC7A5, DNAJB9, PRNP, MT2A, CCN1, ITM2C, BTG2, INSIG1, PSAT1, SERPINE1, IRF1, HBEGF, NIBAN1, PHLDA1, NR4A1, STC2, TNFRSF12A, PTGS2, ID1, CCN2, ID2, PCK2, ID3,
FOSB, THBS1, IRS2, GEM, CXCL10, ERRFI1, XBP1P1, CSRNP1, PLK2, KLF10, JUND, ISG20, DDR2, CITED2, BCL6, CEBPG, RHOB, AURKB, MXD1, CXCL8, CCND1, IER2, SLC2A1, ICAM1, UPP1,
FTH1, NAMPT, EGR2, FOSL1, COLEC11, LONP1, TRIB1, HSPA1A, CD55, SLC2A3, GABARAPL1, PDPK1, HSPB1, EIF4EBP1, DNAJB1, SOAT2, ISG15, EIF1, UBC, ATF5, SARS2, WARS1, IFIT3, VIM, CD44,
CSTB, IFIT2, NR4A2, H1-2, RND3, CXXC1, CCL2, PHGDH, SLC38A2, LGALS3, FOSL2, IRF7, STAT1, TIPARP, BIRC3, HMGCS1, ANXA1, ETS2, SOCS3, HSPA8, SLC1A4, AARS1, PNRC1, MAP1LC3B, CEBPD,
GADD45G, NFKBIZ, TGIF1, LGALS1, ZFP36L1, MCL1, EMP1, NFE2L2, ABCA1, LDLR, SDC4, HSP90AA1, GATD3, PGAP3, SERTAD1, B2M, GARS1, TGM2, HSPH1, PLAUR, FN1, CXCL2, ARRDC3, SLC25A21, IFIT1,
VLDLR, CLU, NEURL1, LRIG1, ENO2, SERPINE2, ZFAND2A, H1-0, SERPINB8, GRN, TINAGL1, STAT3, SLC20A1, TXNRD1, SMIM29, RELB, IFITM3, CXCR4, SOD2, PFKFB3, GPNMB, CNTN1, ANXA2, HSPA1B, IER5,
KLF9, PXDN, PLIN2, DUSP4, DUSP10, G0S2, TIMP1, IGFBP3, PLAU, KLHL24, DNPEP, SMAD7, IL1B, PIM3, GPT2, TIMP3, SLC6A9, LDHA, HIF1A, TUBA1A, TGFBI, YPEL5, CAV1, HSP90B1, JDP2,
GLRX, IL6, FBXO32, TRAF3, ASS1, GBP2, NR1D1, DLEC1, PKN1, FOXO3, CTSB, CTDSP2, SRXN1, EDN1, BNIP3, TFRC, ACTB, CYP1B1, MRPS12, LMNA, MKNK2, SHMT2, KLF2, CCNG2, EPRS1,
IDI1, CD9, CCND2, SPARC, CD68, RGS16, IRF9, DNAJA1, MSMO1, PLK3, PCDHB16, DHRS3, BCL3, TUBA4A, ARHGEF2, APOE, FADS1, RCAN1, RSAD2, GCH1, BAG3, COL1A1, CARS1, MTCH1, RRM2,
SOX4, MAFB, BBC3, LGALS3BP, NEAT1, MCM2, PTP4A3, SLC1A5, EGR3, SOCS2, CLIC4, TSC22D1, AHNAK, ALDOA, CREBRF, S100A10, ANGPTL4, NR4A3, KLF5, LIF, FANCA, SMAD3, KDM6B, HOOK1
